# Stomach - Gastric mucous cells (cell type enriched in tissue)

Organism: Homo sapiens
Source: Human Protein Atlas

Genes (543):
AADAC, ABCC3, ABCC5, ABHD2, ABHD3, ABHD4, ABLIM1, ACER2, ACOT11, ACOX1, ACSF2, ACSS2, ADAM28, ADGRF1, ADGRG2, ADH7, ADIPOR2, ADTRP, AGR3, AKAP13, AKR1B10, AKR1B15, AKR1C1, AKR1C2, AKR1C3,
ALAS1, ALDH3A1, ALDOC, AMN, AMPD3, ANG, ANKDD1B, ANKMY2, ANKRD40CL, ANKRD9, ANKS4B, ANO7, ANO9, AOC1, APOBEC1, ARHGAP12, ARHGAP21, ARHGAP26, ARHGAP27, ARHGAP32, ARHGAP42, ARHGEF16, ARHGEF2, ARHGEF5, ARID3B,
ARL14, ASPHD2, ATP10B, ATP13A5, ATP2A3, ATP6V0D2, ATP7A, AXDND1, B3GALT5, B3GNT5, B3GNT6, B3GNT7, B4GALNT3, B4GALT4, BAG1, BAIAP2L1, BARX2, BCAR1, BCAR3, BCAS1, BICDL1, BICDL2, BLNK, BTNL8, C1orf116,
C1orf210, C1QTNF12, C3orf52, C6orf132, C6orf141, CA2, CACFD1, CAPG, CAPN5, CAPN8, CAPN9, CARNS1, CASZ1, CBLC, CBR1, CCDC187, CCDC33, CCDC68, CDC42BPA, CDC42BPG, CDHR2, CDHR5, CDS1, CEACAM5, CFAP73,
CGN, CHST5, CIB1, CIST1, CLCN1, CLTB, CMBL, CNNM4, COL17A1, COX6A1, COXFA4L3, CRACR2B, CRB3, CREB3L3, CSTA, CTNND1, CTSE, CWH43, CYP2C18, CYP2C19, CYP2C9, CYP2S1, CYP3A5, CYP4F12, CYP4F3,
CYSTM1, CYTH1, DAPK2, DCST1, DDX60, DDX60L, DENND11, DENND1B, DGKD, DHRS9, DHX32, DISP1, DNM2, DNMBP, DOCK6, DOP1B, DQX1, DSC2, DSG2, DSG4, DSP, DUOX2, DUOXA2, EEIG1, EFCAB14,
EFHD2, EFNA5, ELF3, ELF4, ELOVL6, ENTPD5, EPS8L1, EPS8L3, ERLN, ERN2, ETNK1, F11R, F2RL1, F5, FA2H, FAM177B, FAM20A, FAM241A, FAM3B, FANK1, FARP2, FBLIM1, FBXW10B, FER1L6, FHIP1B,
FMN1, FOSL2, FOXA2, FOXA3, FOXQ1, FRMD5, FSIP2, FURIN, FUT3, FXYD3, GALE, GALNT5, GALNT6, GAREM1, GBA2, GCKR, GCLC, GCNT1, GCOM1, GCSAM, GDA, GDPD2, GDPD3, GIPR, GKN1,
GKN2, GLCE, GMIP, GOLGA6L10, GOLGA6L9, GOLM1, GPR35, GPT, GPX2, GSDMB, GTPBP2, HAPLN4, HAS3, HDHD3, HECTD1, HGD, HHLA2, HMGCL, HNF4A, HPGD, HSD11B2, HSD17B2, HSH2D, HTATIP2, IFI27,
IFI27L1, IFNLR1, IGF2BP2, IGSF9, IL17RE, IL1B, IMPA1, INAVA, INF2, INO80C, ISG20, ITGB4, ITGB6, ITPKA, ITPR3, JARID2, KATNIP, KCNH7, KCNJ9, KCNK1, KCNK10, KCNK5, KCNN4, KDM7A, KHNYN,
KLF2, KLF3, KLF4, KLF5, KPNA7, KRT12, KRT19, KRT20, LAMA3, LAMB3, LAMC2, LGALS4, LGALS9, LGALS9B, LGALS9C, LGMN, LGR4, LIPH, LMO7, LONRF3, LPAR2, LPCAT4, LPIN2, LRRC66, LTK,
LYPD6B, MACIR, MAFG, MAGI3, MAPK3, MARCKSL1, MBOAT2, MCU, ME1, MGAT4B, MICAL1, MICALL2, MIGA2, MISP, MLPH, MPZL3, MROH1, MRPS18A, MSMB, MST1R, MSX2, MTMR10, MUC13, MUC5AC, MUCL3,
MX1, MX2, MXD1, MYEOV, MYH14, MYL4, MYO18A, MYO1A, MYO1E, MYO5B, MYRF, NBEAL2, NDRG1, NECTIN4, NGEF, NHERF4, NHSL3, NKX6-2, NOL4L, NOXA1, NPAS1, NPHS2, NQO1, NR1I2, NRG4,
NUTM1, OAS1, OASL, OSBPL2, OSBPL7, OSBPL9, OSGIN1, OTUD1, OVOL2, P3H2, PAK1, PAQR8, PARD6B, PBX4, PELI2, PGAP4, PHGR1, PIP4K2C, PIP5K1B, PITPNM1, PLA2G10, PLA2G2F, PLA2G4D, PLA2G4F, PLAAT2,
PLAC8, PLCD3, PLCH1, PLEKHA7, PLEKHB2, PLEKHG6, PLEKHH1, PLLP, PNKD, PNPLA2, POF1B, POLD4, POR, POU2F3, PPARD, PPARG, PPIF, PPP1R1C, PRDM16, PRKCD, PROM2, PRR15, PRSS12, PRSS22, PRSS3,
PRSS8, PSAPL1, PSD3, PSORS1C1, PSORS1C2, PTGR1, PTK6, PTPDC1, PTPRH, PTPRR, PWWP2B, RAB11FIP1, RAB27B, RADX, RALGPS1, RALGPS2, RAP2B, RAPGEFL1, RASAL1, RASEF, RASSF6, RDH12, RDH13, RECQL5, REP15,
RETSAT, RFLNA, RHBDL2, RHOF, RHPN2, RILP, RIPK4, RIT1, RNASE1, RNF103, RNF223, RPTN, S100A14, S100P, SACK1B, SACK1E, SCGB2A1, SCIN, SCNN1B, SCNN1G, SDC1, SDC4, SDCBP2, SDR16C5, SELENBP1,
SEMA4B, SERINC2, SERPINB7, SFN, SGPP2, SGSM3, SH2D3A, SH3BGRL2, SH3GLB2, SHH, SIRT7, SLC10A5, SLC16A5, SLC16A9, SLC22A23, SLC26A5, SLC39A11, SLC44A4, SLC45A3, SLC45A4, SLC47A2, SLC4A8, SLC5A5, SLC67A1, SLC6A20,
SLC6A6, SLC7A11, SLC7A8, SLC9A1, SMCO2, SMIM22, SMIM24, SMIM44, SMIM5, SMPD3, SMPDL3A, SMURF1, SNX14, SOSTDC1, SOX21, SPACA4, SPATA13, SPATA20, SPATA6L, SPINK13, SPINK7, SPINT1, SPIRE2, SPPL2B, SPTSSB,
SRC, STARD4, STON2, STX3, STXBP2, STYK1, SULT1B1, SULT1C2, SULT1C3, SULT1E1, SUSD6, SYTL2, SYTL5, TAGLN2, TEP1, TESC, TET3, TEX35, TFF1, TFF2, TGFA, TJP3, TLX1, TM4SF5, TM6SF2,
TMC4, TMC7, TMEM259, TMEM266, TMEM38A, TMEM41B, TMEM45B, TMEM54, TMEM63B, TMEM82, TMPRSS2, TRAF4, TRAK1, TRIM16, TRIM31, TRIM40, TRPV3, TSKU, TSPAN1, TSPAN5, TSPAN8, TST, TTC22, TUFT1, UGCG,
UGT1A1, UGT1A10, UGT1A7, UNC5B, UPK1B, USH1C, VAMP8, VEGFA, VILL, VSIG2, VSTM5, VWA7, XKR9, ZBTB43, ZDHHC3, ZNF513, ZSCAN4, ZSWIM6
